# bis(monoacylglycero)phosphate synthase activity

Organism: Homo sapiens
Source: Gene Ontology annotations
Aspect: molecular function
Evidence codes: IDA direct assay

Catalysis of the reaction: 2 3-acyl-sn-glycero-1-phospho-(1'-sn-glycerol) = 3-acyl-sn-glycero-1-phospho-(3'-acyl-1'-sn-glycerol) + sn-glycero-1-phospho-(1'-sn-glycerol).

Genes annotated directly (1):
- CLN5 (CLN5 lysosomal BMP synthase): enables, IDA PMID:37708259

Identifier: GO:0160121
Parent terms: is a acyltransferase activity, transferring groups other than amino-acyl groups
